# monoubiquitinated protein deubiquitination

Organism: Xenopus tropicalis
Source: Gene Ontology annotations
Aspect: biological process
Evidence codes: ISS sequence or structural similarity

The removal of the ubiquitin group from a monoubiquitinated protein.

Genes annotated directly (2):
- usp15 (ubiquitin specific peptidase 15): acts upstream of or within, ISS
- usp47 (ubiquitin specific peptidase 47): acts upstream of or within, ISS

Identifier: GO:0035520
Synonyms: monoubiquitinated protein deubiquitinylation; monoubiquitinated protein deubiquitylation
Parent terms: is a protein deubiquitination
